Gene list: clefting
Species: Homo sapiens
Database: Harmonizome dataset GeneRIF Biological Term Annotations
Set type: biological term
Association: gene-biological term associations from literature-supported statements describing functions of genes
Measurement: association by literature curation

Genes (25):
ABCA4, ALX1, AXIN2, CDH1, CHD7, EPHX1, FLNB, FOXE1, GSTP1, HIC1, IRF6, LEF1, MAFB, MSX1, MTHFR, MTR, MTRR, NECTIN1, NECTIN2, OFC3, PAK1IP1, PVR, TGFA, TP63, ZNF189
